# ENAH/VASPs

Organism: Homo sapiens
Source: HGNC gene groups

ENAH/VASPs are a family of closely related proteins involved in cell motility in vertebrate and invertebrate animals. ENAH/VASPs are modular proteins that are involved in actin polymerization, as well as interaction with other proteins. Within the cell, ENAH/VASP proteins are found at the leading edge of Lamellipodia and at the tips of filopodia. Ena, the founding member of the family was discovered in a Drosophila genetic screen for mutations that act as dominant suppressors of the abl non receptor tyrosine kinase. Invertebrate animals have one Ena homologue, whereas human and other mammals have three: ENAH, VASP and EVL.

Members (3):
- EVL (Enah/Vasp-like)
- VASP (vasodilator stimulated phosphoprotein)
- ENAH (ENAH actin regulator)

Identifier: HGNC group 946
